Gene-disease associations from all sources, text mining included, DisGeNET
Organism: Homo sapiens

AMYLOIDOSIS, PRIMARY LOCALIZED CUTANEOUS, 3: GPNMB
AMYOTROPHIC LATERAL SCLEROSIS 10 (disorder): TARDBP
AMYOTROPHIC LATERAL SCLEROSIS 11: FIG4
AMYOTROPHIC LATERAL SCLEROSIS 12: OPTN
AMYOTROPHIC LATERAL SCLEROSIS 14 WITH OR WITHOUT FRONTOTEMPORAL DEMENTIA: VCP
AMYOTROPHIC LATERAL SCLEROSIS 14 WITHOUT FRONTOTEMPORAL DEMENTIA: VCP
AMYOTROPHIC LATERAL SCLEROSIS 15, WITH OR WITHOUT FRONTOTEMPORAL DEMENTIA: UBQLN2
AMYOTROPHIC LATERAL SCLEROSIS 16, JUVENILE: SIGMAR1
AMYOTROPHIC LATERAL SCLEROSIS 18: PFN1
AMYOTROPHIC LATERAL SCLEROSIS 19: ERBB4
AMYOTROPHIC LATERAL SCLEROSIS 20: HNRNPA1, SOD1
AMYOTROPHIC LATERAL SCLEROSIS 21: MATR3
AMYOTROPHIC LATERAL SCLEROSIS 22 WITH FRONTOTEMPORAL DEMENTIA: TUBA4A
AMYOTROPHIC LATERAL SCLEROSIS 22 WITH OR WITHOUT FRONTOTEMPORAL DEMENTIA: TUBA4A
AMYOTROPHIC LATERAL SCLEROSIS 23: ANXA11
AMYOTROPHIC LATERAL SCLEROSIS 5: SPG11
AMYOTROPHIC LATERAL SCLEROSIS 8 (disorder): VAPB, IGFALS, OSBP, SOD1
AMYOTROPHIC LATERAL SCLEROSIS, SUSCEPTIBILITY TO: PRPH, DCTN1, NEFH
AMYOTROPHIC LATERAL SCLEROSIS, SUSCEPTIBILITY TO, 13: ATXN2
AMYOTROPHIC LATERAL SCLEROSIS, SUSCEPTIBILITY TO, 24: NEK1
AMYOTROPHIC LATERAL SCLEROSIS, SUSCEPTIBILITY TO, 25: KIF5A
AMYOTROPHIC LATERAL SCLEROSIS, TYPICAL: VAPB
AMYOTROPHIC LATERAL SCLEROSIS-PARKINSONISM/DEMENTIA COMPLEX 1, SUSCEPTIBILITY TO: TRPM7
ANALBUMINEMIA BAGHDAD: ALB
ANAUXETIC DYSPLASIA 1: RMRP
ANAUXETIC DYSPLASIA 2: POP1, RMRP
ANDIBULAR HYPOPLASIA, DEAFNESS, PROGEROID FEATURES, AND LIPODYSTROPHY SYNDROME: POLD1
ANDROGEN INSENSITIVITY, PARTIAL, WITH BREAST CANCER: AR
ANEMIA, CONGENITAL DYSERYTHROPOIETIC, TYPE Ib: C15orf41
ANEMIA, HYPOCHROMIC MICROCYTIC, WITH IRON OVERLOAD 1: SLC11A2
ANEMIA, HYPOCHROMIC MICROCYTIC, WITH IRON OVERLOAD 2: STEAP3
ANEMIA, NONSPHEROCYTIC HEMOLYTIC, DUE TO G6PD DEFICIENCY: G6PD, CASK, IKBKG
ANEMIA, PERINATAL HEMOLYTIC, FATAL OR NEAR-FATAL: SPTB
ANEMIA, SIDEROBLASTIC, 2, PYRIDOXINE-REFRACTORY: SLC25A38, GLRX5
ANEMIA, SIDEROBLASTIC, 3, PYRIDOXINE-REFRACTORY: GLRX5
ANEMIA, SIDEROBLASTIC, 4: HSPA9
ANEMIA, SIDEROBLASTIC, AND SPINOCEREBELLAR ATAXIA: ABCB7
ANEMIA, X-LINKED, WITH OR WITHOUT NEUTROPENIA AND/OR PLATELET ABNORMALITIES: GATA1
ANGIOEDEMA INDUCED BY ACE INHIBITORS, SUSCEPTIBILITY TO: XPNPEP2
ANGIOFIBROMA, SOMATIC: MEN1
